GO term: regulation of cardiac muscle tissue development
Species: Rattus norvegicus
Database: Gene Ontology annotations
Description: Any process that modulates the frequency, rate or extent of cardiac muscle tissue development.
Identifier: GO:0055024
Synonyms: regulation of heart muscle development
Parent terms: is a regulation of striated muscle tissue development
Regulates: regulates cardiac muscle tissue development
Child terms with annotated genes: positive regulation of cardiac muscle tissue development (2); negative regulation of cardiac muscle tissue development (2)
Aspect: biological process
Evidence codes: IEA electronic annotation; ISO sequence orthology

Genes annotated directly (1):
- Jph2 (junctophilin 2): involved in, IEA; ISO

Further genes annotated to more specific terms (4):
Creb1 Erbb3 Fgf3 Fgf8
